Disease: Hypopharyngeal Carcinoma
Species: Homo sapiens
Database: DisGeNET, all sources
UMLS: C1368404
Class: Neoplastic Process

Score below 0.1, mostly text-mined (103):
TP53 EGFR NGFR HGF PDCD1 TWIST1 SMUG1 CD274 MTDH MIR203A ACACB ADH1B AKT1 ALDH2 ARR3 BCL2 BCL2A1 BDNF CALCR CALR CASR CAV1 CD44 CDK9 CDKN2A
CRP CTNNB1 CXADR CYP1A1 RCAN1 EGF EIF4E CTTN ETS2 FOXM1 GAPDH GJB2 GRK6 HIF1A HMGB1 HSPG2 MT-CO2 MYC NBN NME2 PCDH8 PDK1 PIK3CA PIK3CB PIK3CD
PIK3CG PRB4 PRKAR1A PTEN PTGS2 RELA S100A9 SDC2 SLC5A5 SLC6A8 SPARC SPG7 STIM1 SYT1 TGFB1 TNF VEGFC SOCS1 SQSTM1 SOCS3 NR1I3 TRIM13 AKR1A1 HAX1 PDPN
HPSE LYVE1 NIPBL PRPF31 AGO2 ING4 SIRT6 NLRP2 NSD1 GORASP1 CENPH WNK1 GRHL2 HOPX RBM17 UBE2Q2 CPP MALAT1 MIR192 MIR21 MIR98 MIR451A UCA1 CXADRP1 NME1-NME2
MIR4451 MTCO2P12 H3P10
